Lampronycteris brachyotis: curated Gene Ontology annotations
Source: UniProt-GOA
Evidence codes: ISS sequence or structural similarity

mitochondrial inner membrane (cellular component, GO:0005743)
- MT-CYB (Cytochrome b): located in, ISS
